Colletotrichum kahawae: curated Gene Ontology annotations
Source: UniProt-GOA
Evidence codes: IDA direct assay

extracellular region (cellular component, GO:0005576)
- P86010 (Cutinase 1): located in, IDA PMID:17043825
- P86012 (Cutinase 2): located in, IDA PMID:17043825

cutinase activity (molecular function, GO:0050525)
- P86010: enables, IDA PMID:17043825
- P86012: enables, IDA PMID:17043825
